# Epstein-Barr Virus Infection

Organism: Homo sapiens
Source: miEAA, HMDD precursor

microRNAs (6):
hsa-mir-182, hsa-mir-183, hsa-mir-190a, hsa-mir-221, hsa-mir-222, hsa-mir-96
